Organism: Caenorhabditis elegans
Source: WormBase phenotype annotations

Genes whose perturbation gives this phenotype (53):
- cyn-4 (Peptidyl-prolyl cis-trans isomerase 4): (allele) WBPaper00001883
- mtr-4 (mRNA transport homolog 4): (RNAi) WBPaper00036244
- fbf-1 (Fem-3 mRNA-binding factor 1): (allele) WBPaper00033205; (RNAi) WBPaper00026645; (RNAi) WBPaper00002949
- mdf-1 (uncharacterized protein): (RNAi) WBPaper00003830
- mog-1 (putative pre-mRNA-splicing factor ATP-dependent RNA helicase mog-1): (allele) WBPaper00001883; (allele) WBPaper00003410; (allele) WB:WBVar01473872; 1 more
- acs-4 (long-chain-fatty-acid--CoA ligase): (allele) WBPaper00051115; (RNAi) WBPaper00051115
- rnp-4 (RNA-binding protein rnp-4): (RNAi) WBPaper00006367
- mog-5 (putative pre-mRNA-splicing factor ATP-dependent RNA helicase mog-5): (allele) WBPaper00001883; (RNAi) WBPaper00003968
- nos-3 (Nanos-type domain-containing protein): (allele) WBPaper00033205
- trd-1 (Tetratricopeptide repeat-containing protein trd-1): (RNAi) WBPaper00046112
- H12I13.7: (allele) WBPaper00033205
- sdc-2 (Sex determination and dosage compensation protein sdc-2): (allele) WB:WBVar00275292
- mog-4 (putative pre-mRNA-splicing factor ATP-dependent RNA helicase mog-4): (allele) WBPaper00001883; (RNAi) WBPaper00036244; (RNAi) WBPaper00003968
- pas-5 (Proteasome subunit alpha type-5): (allele) WBPaper00032182
- ncbp-2 (Nuclear cap-binding protein subunit 2): (RNAi) WBPaper00036244
- mag-1 (Protein mago nashi homolog): (RNAi) WBPaper00006367; (RNAi) WBPaper00003933
- sap-49 (Splicing factor 3B subunit 4): (RNAi) WBPaper00036244
- gld-3 (Defective in germ line development protein 3): (RNAi) WBPaper00024263
- D2045.5 (non-specific serine/threonine protein kinase): (RNAi) WBPaper00024551; (RNAi) WBPaper00024364
- mog-7 (GCF C-terminal domain-containing protein): (RNAi) WBPaper00036244
- F21H12.11: (allele) WBPaper00033205
- prp-17 (Pre-mRNA-processing factor 17): (RNAi) WBPaper00036244
- pgl-1 (Guanyl-specific ribonuclease pgl-1): (allele) WBPaper00041558
- gld-1 (Female germline-specific tumor suppressor gld-1): (allele) WBPaper00002113
- Y65B4A.8 (Cytidyltransferase-like domain-containing protein): (RNAi) WBPaper00036244
- lst-1 (Lateral signaling target 1 protein): (allele) WBPaper00053452
- F37C12.14 (Ovule protein): (RNAi) WBPaper00036244
- rnp-6 (Poly(U)-binding-splicing factor rnp-6): (RNAi) WBPaper00036244
- sart-3 (Spliceosome associated factor 3, U4/U6 recycling protein): (allele) WBPaper00065306
- ddx-15 (Pre-mRNA-splicing factor ATP-dependent RNA helicase ddx-15;RNA helicase): (RNAi) WBPaper00036244
- cap-2 (F-actin-capping protein subunit beta): (allele) WBPaper00001883
- mog-3 (Pre-mRNA-splicing factor CWC25 homolog): (allele) WBPaper00001883; (allele) WBPaper00036278; (RNAi) WBPaper00036278
- bud-31 (Protein BUD31 homolog): (RNAi) WBPaper00036244
- rab-18 (Ras-related protein Rab-18): (RNAi) WBPaper00036244
- fem-3 (Sex-determination protein fem-3): (allele) WBPaper00028730; (allele) WBPaper00041130; (allele) WBPaper00045521; 2 more
- rsr-2 (SRRM2 protein homolog rsr-2): (RNAi) WBPaper00042477
- puf-8 (PUM-HD domain-containing protein): (RNAi) WBPaper00026678
- ima-3 (Importin subunit alpha-3): (RNAi) WBPaper00004711
- H20J04.6 (Transmembrane protein 222): (allele) WBPaper00038354
- let-544: (allele) WBPaper00002829
- cacn-1 (Splicing factor Cactin): (RNAi) WBPaper00036244
- mog-2 (putative U2 small nuclear ribonucleoprotein A'): (allele) WBPaper00001883; (allele) WBPaper00038354
- tra-3 (Calpain-5): (allele) WB:WBVar01473707
- K09E4.1 (Protein kinase domain-containing protein): (RNAi) WBPaper00036244
- yju-2 (Splicing factor YJU2): (RNAi) WBPaper00036244
- ife-3 (Eukaryotic translation initiation factor 4E-3): (allele) WBPaper00046877
- cus-2 (17S U2 SnRNP complex component HTATSF1): (RNAi) WBPaper00036244
- sel-10 (F-box/WD repeat-containing protein sel-10): (allele) WBPaper00002966; (allele) WBPaper00024442
- rnp-8 (RRM domain-containing protein): (allele) WBPaper00033205; (RNAi) WBPaper00033205
- fbf-2 (Fem-3 mRNA-binding factor 2): (RNAi) WBPaper00026645; (RNAi) WBPaper00002949
- atx-2 (Ataxin-2 homolog;Sm domain-containing protein): (RNAi) WBPaper00024551; (RNAi) WBPaper00024364
- uaf-1 (Splicing factor U2AF 65 kDa subunit): (RNAi) WBPaper00036244; (RNAi) WBPaper00040695
- mdf-2 (HORMA domain-containing protein;Mitotic spindle assembly checkpoint protein MAD2A): (RNAi) WBPaper00003830

Phenotype: masculinization of germline
The germ line is sexually transformed from hermaphrodite to male. In C. elegans, XX mog animals are somatically hermaphrodite, but germ cells that normally would become oocytes are transformed into sperm.
Identifier: WBPhenotype:0000683
Synonyms: masculinization of germ line
Parent terms: is a germ cell development variant; is a masculinized
